Organism: Mus musculus
Source: Mouse Genome Informatics, Mammalian Phenotype annotations of single-gene genotypes

Genes whose perturbation gives this phenotype (7):
- Arpc1b (actin related protein 2/3 complex, subunit 1B): Arpc1b<tm1a(EUCOMM)Wtsi>/Arpc1b<tm1a(EUCOMM)Wtsi>
- Bach2 (BTB and CNC homology, basic leucine zipper transcription factor 2): Bach2<tm1a(EUCOMM)Wtsi>/Bach2<tm1a(EUCOMM)Wtsi>; Bach2<tm1b(EUCOMM)Wtsi>/Bach2<tm1b(EUCOMM)Wtsi>
- Bahd1 (bromo adjacent homology domain containing 1): Bahd1<tm2b(KOMP)Wtsi>/Bahd1<+>
- Dph6 (diphthamine biosynthesis 6): Dph6<tm1a(KOMP)Wtsi>/Dph6<tm1a(KOMP)Wtsi>
- Gimap6 (GTPase, IMAP family member 6): Gimap6<tm1a(KOMP)Wtsi>/Gimap6<tm1a(KOMP)Wtsi>
- Pepd (peptidase D): Pepd<tm1a(KOMP)Wtsi>/Pepd<tm1a(KOMP)Wtsi>
- Prkab1 (protein kinase, AMP-activated, beta 1 non-catalytic subunit): Prkab1<tm1b(KOMP)Wtsi>/Prkab1<tm1b(KOMP)Wtsi>

Phenotype: increased memory-marker CD4-negative NK T cell number
increase in the number of memory-marker CD4-negative NK T cells with a CD44+ CD62L- phenotype
Identifier: MP:0013514
Parent terms: is a increased CD4-negative NK T cell number; is a abnormal memory-marker CD4-negative NK T cell number
